Organism: Homo sapiens
Source: Harmonizome dataset GO Biological Process Annotations 2023
Set type: biological process
Association: gene-biological process associations from curated gene annotations
Measurement: association by literature curation

Genes (59):
ANO1 ANO10 ANO4 ANO5 ANO6 ANO7 ANO8 ANO9 BEST1 BSND CLCN1 CLCN2 CLCN4 CLCN5 CLCN6 CLCNKA CLCNKB CLIC1 CLIC2 CLIC3 CLIC4 CLIC5 ENPP1 ENPP3 FXYD1
FXYD3 GLRA1 NMUR1 PACC1 RACGAP1 SLC11A1 SLC13A1 SLC13A4 SLC17A1 SLC17A3 SLC17A6 SLC17A7 SLC25A10 SLC25A11 SLC26A1 SLC26A11 SLC26A2 SLC26A4 SLC26A5 SLC26A6 SLC26A7 SLC26A8 SLC26A9 SLC34A1 SLC34A2
SLC34A3 SLC4A1 SLC4A10 SLC4A11 SLC5A5 SLC5A8 TTYH1 TTYH3 XPR1

Gene set: inorganic anion transport
The directed movement of inorganic anions into, out of or within a cell, or between cells, by means of some agent such as a transporter or pore. Inorganic anions are atoms or small molecules with a negative charge which do not contain carbon in covalent linkage. (Gene Ontology, GO_0015698)
Link: http://amigo.geneontology.org/amigo/term/GO_0015698
